# Carcinoma Small Cell

Organism: Homo sapiens
Source: miEAA, MNDR precursor

microRNAs (135):
hsa-let-7a-1, hsa-let-7a-2, hsa-let-7a-3, hsa-let-7f-1, hsa-let-7f-2, hsa-mir-1-1, hsa-mir-1-2, hsa-mir-101-1, hsa-mir-101-2, hsa-mir-103a-1, hsa-mir-103a-2, hsa-mir-103b-1, hsa-mir-103b-2, hsa-mir-105-1, hsa-mir-105-2, hsa-mir-1184-1, hsa-mir-1233-1, hsa-mir-1233-2, hsa-mir-124-1, hsa-mir-124-2, hsa-mir-124-3, hsa-mir-128-1, hsa-mir-128-2, hsa-mir-1285-1, hsa-mir-1285-2,
hsa-mir-129-1, hsa-mir-129-2, hsa-mir-1302-1, hsa-mir-1302-2, hsa-mir-1302-3, hsa-mir-1302-4, hsa-mir-1302-5, hsa-mir-1302-6, hsa-mir-1302-7, hsa-mir-1302-8, hsa-mir-133a-1, hsa-mir-133a-2, hsa-mir-135a-1, hsa-mir-135a-2, hsa-mir-138-1, hsa-mir-138-2, hsa-mir-151a, hsa-mir-153-1, hsa-mir-153-2, hsa-mir-16-1, hsa-mir-16-2, hsa-mir-181a-1, hsa-mir-181a-2, hsa-mir-181b-1, hsa-mir-181b-2,
hsa-mir-194-1, hsa-mir-194-2, hsa-mir-196a-1, hsa-mir-196a-2, hsa-mir-1972-1, hsa-mir-19b-1, hsa-mir-19b-2, hsa-mir-203a, hsa-mir-218-1, hsa-mir-218-2, hsa-mir-24-1, hsa-mir-24-2, hsa-mir-26a-1, hsa-mir-26a-2, hsa-mir-30c-1, hsa-mir-30c-2, hsa-mir-3130-1, hsa-mir-3130-2, hsa-mir-3179-1, hsa-mir-3179-2, hsa-mir-3179-3, hsa-mir-320b-1, hsa-mir-320b-2, hsa-mir-320c-1, hsa-mir-320c-2,
hsa-mir-320d-1, hsa-mir-320d-2, hsa-mir-329-1, hsa-mir-329-2, hsa-mir-371a, hsa-mir-376a-1, hsa-mir-376a-2, hsa-mir-378d-1, hsa-mir-378d-2, hsa-mir-450a-1, hsa-mir-450a-2, hsa-mir-451a, hsa-mir-486-1, hsa-mir-509-1, hsa-mir-509-2, hsa-mir-509-3, hsa-mir-512-1, hsa-mir-512-2, hsa-mir-513a-1, hsa-mir-513a-2, hsa-mir-514a-1, hsa-mir-514a-2, hsa-mir-514a-3, hsa-mir-515-1, hsa-mir-515-2,
hsa-mir-516a-1, hsa-mir-516a-2, hsa-mir-516b-1, hsa-mir-516b-2, hsa-mir-518a-1, hsa-mir-518a-2, hsa-mir-519a-1, hsa-mir-519a-2, hsa-mir-521-1, hsa-mir-521-2, hsa-mir-526a-1, hsa-mir-526a-2, hsa-mir-548a-1, hsa-mir-548a-2, hsa-mir-548a-3, hsa-mir-548d-1, hsa-mir-548d-2, hsa-mir-550a-1, hsa-mir-550a-2, hsa-mir-550a-3, hsa-mir-550b-1, hsa-mir-550b-2, hsa-mir-663a, hsa-mir-664a, hsa-mir-7-1,
hsa-mir-7-2, hsa-mir-7-3, hsa-mir-9-1, hsa-mir-9-2, hsa-mir-9-3, hsa-mir-92a-1, hsa-mir-92a-2, hsa-mir-941-1, hsa-mir-941-3, hsa-mir-941-4
